microRNA set: response to glucagon
Species: Homo sapiens
Database: miEAA, miRPathDB GO Biological process mature

microRNAs (3):
hsa-miR-1246 hsa-miR-3177-3p hsa-miR-33b-5p
